Organism: Homo sapiens
Source: Orphanet rare diseases and associated genes

Associated genes (2):
- SH3PXD2A (SH3 and PX domains 2A): part of a fusion gene, PMID:27723760
- HTRA1 (HtrA serine peptidase 1): part of a fusion gene, PMID:27723760

Disease: Malignant peripheral nerve sheath tumor with perineurial differentiation
Malignant peripheral nerve sheath tumor with perineurial differentiation is a rare soft tissue sarcoma composed predominantly of spindle-shaped neoplastic cells showing perineurial differentiation and displaying abundant cellular pleomorphism or anaplasia, frequent mitoses, tumor necrosis and high metastatic potential. It often presents as a soft, painless, solid mass in subcutaneous tissues of the trunk or limbs, but tumors have also been described in the facial area, mediastinum, retroperitoneum, pancreas, paravertebral column and the pelvic soft tissues. Frequent local recurrence and distant metastatic spread has been reported.
Identifier: ORPHA:252128
Parent terms: is a Malignant peripheral nerve sheath tumor
